Postural orthostatic tachycardia syndrome
Homo sapiens, Enrichr library Rare Diseases GeneRIF ARCHS4 Predictions

Set type: genes associated with a disease
Resource: https://www.ncbi.nlm.nih.gov/gene/about-generif

Genes (200):
HNF4G, OAF, SOD2, PRAP1, SCARA5, DOCK6, CTC-209L16.1, RBP2, NRL, PI16, GEN1, DGAT1, SLC51B, AOPEP, OTC, SLC6A19, CYP4F12, HNF4A, PTPRH, MOGAT2, TMEM176A, ARHGEF38, RLBP1, MAOA, CEBPD,
CUBN, CREB3L3, IMPG1, PDZK1IP1, CHP2, TMEM37, DEFA6, CLRN3, GBA3, PMP22, XPNPEP2, MEP1B, ABCG2, BCO1, MTTP, MS4A10, DEFA5, NAALADL1, ERICH4, LMCD1, MALRD1, TLCD2, SLC13A2, ANPEP, C11orf86,
SLC39A5, MALL, APOBEC1, DOK4, TSPAN8, EPS8L3, NR1I2, SLC13A1, HAND2, DBH, PLS1, PLA2G2A, CSF3, FABP2, SLC2A2, ALPI, SOCS3, ENPEP, NR5A2, ALDOB, SLC5A9, GGT5, MUC17, KHK, MYCN,
ABCA8, VIL1, SLC28A1, ANKRD9, IL27, TRIP10, AOC1, SERPINB7, IMPG2, NHERF4, HSPB6, NR1H4, CES2, FABP6, PCK2, SELENOP, ALDH2, MUC3A, G6PC1, CXCL1, BTNL3, RBP3, NAT2, LRRC66, C17orf78,
SULT1A2, KLF9, AMN, C2, BMPER, HKDC1, SLC3A1, SERPINB4, SLC7A9, GPX2, SI, ACE, CDH17, ECHDC2, DPP4, RHO, DHRS11, PCK1, KCNJ13, SLC6A20, RNF128, MT1M, KANK1, MGAM2, GNA11,
ICAM1, FMO5, SLC10A2, RP11-400G3.5, MISP, PHOX2A, LYVE1, UGT1A5, HSD17B2, C1S, C11orf96, ITLN2, CDHR2, TNS2, AADAC, UGT2B7, UGT2A3, AKR7A3, C1orf115, OLFM4, SEC16B, SLC23A1, MYO1A, GUCY2C, RP11-343C2.10,
EGFLAM, TM4SF20, CYP2J2, FZD4, DPEP1, ISX, PLD1, RCVRN, MGAM, SLC5A1, LRRC19, SLC15A1, CDHR5, ACSL5, CCL25, APOA4, TMEM253, TMIGD1, CYP4F2, CLCA1, SYNPO, CPO, MMRN2, VNN1, MEP1A,
DEPP1, GUCA2A, CXCL2, ENTPD8, SPSB1, GUCA2B, PTPRB, CYP2C18, PRR15L, ADGRG7, POGLUT2P1, SOWAHA, PLB1, SLC1A7, BTNL8, TINAG, CLIC5, HHLA2, ANXA4, IL10, CCL15-CCL14, ADAMDEC1, PBLD, SLC5A12, ACOD1
